Organism: Danio rerio
Source: FishEnrichr library GO Biological Process GeneRIF Predicted zscore
Set type: genes predicted for the term from their co-expression with genes already linked to it

Genes (91):
ajuba, alcamb, arf1, arf5, bmp3, boc, cad, carm1, ccnd1, cdkn1ca, cdon, cemip2, cers2b, col18a1a, col2a1a, col2a1b, col4a6, col9a1b, crabp2a, dhfr, dla, dld, dpy30, dvl2, egf,
elavl1a, entpd5a, ephb4b, fbl, fbn3, fermt2, fgf3, fgfr1a, foxc1a, frem1b, fzd7a, fzd8a, gli1, gli2a, gli2b, gpc4, greb1, gspt1l, hcfc1a, hdac1, her8a, hes1, hmcn2, hoxb1a, hoxd4a,
id1, igf2bp1, ihhb, lama1, lamb1a, meis3, meox1, neurog1, nog1, notch3, olig4, pbx4, pcdh18b, pcna, plod1a, prdm5, prpf8, racgap1, rarab, rasl11b, ror2, ryk, sae1, sec31a, selenoh,
serpinh1b, shhb, smad1, smarca4a, snai1b, sox11a, sparc, ssrp1a, sulf1, tbxta, utp25, vangl2, wls, wnt5b, yap1, zbtb16a

Set: smoothened signaling pathway (GO:0007224)
